microRNA set: ZBED5-AS1
Species: Homo sapiens
Database: miEAA, NPInter mature

microRNAs (11):
hsa-miR-103a-2-5p, hsa-miR-1224-3p, hsa-miR-15b-5p, hsa-miR-16-1-3p, hsa-miR-186-3p, hsa-miR-195-3p, hsa-miR-424-5p, hsa-miR-495-3p, hsa-miR-497-3p, hsa-miR-503-3p, hsa-miR-5688
